# HP_TRANSPOSITION_OF_THE_GREAT_ARTERIES

Organism: Homo sapiens
Source: MSigDB 2026.2.Hs, Human Phenotype Ontology

Transposition of the great arteries. A complex congenital heart defect in which the aorta arises from the morphologic right ventricle and the pulmonary artery arises from the morphologic left ventricle. [eMedicine:900574, https://orcid.org/0000-0002-0736-9199, PMID:10798431]

Members (90):
ODAD1, GJA8, DNAH9, CIROZ, DAW1, CIROP, FKTN, BRWD1, CFAP298, CCNO, DNAI1, CFAP53, NME5, SPEF2, TTC12, RSPH4A, DRC4, MEGF8, STK36, DNAAF6, GATA4, DNAI2, CLXN, NODAL, ZNF462,
NEK10, CFC1, SMAD2, DAND5, ODAD4, DNAAF1, GNB2, DNAAF3, DNAAF4, FOXJ1, RPGR, DNAAF5, ATP2B1, GPC3, HYDIN, GDF1, DRC1, RAB23, MMP21, UGGT1, DNAAF19, LRRC56, MED13L, SMG9, RSPH1,
DNAAF2, ODAD3, RSPH9, ZIC3, RSPH3, GAS2L2, DNAH1, CFAP74, NME8, WT1, PKD1L1, DNAAF11, SPAG1, CFAP221, ZMPSTE24, GJA5, GATA6, TBX1, CCDC39, PLXND1, PIGL, LMNA, DRC2, BMP2, CFAP300,
NKX2-6, ZMYND10, MCIDAS, QRICH1, ACVR2B, DNAH5, DNAL1, PHGDH, DNAH11, CCDC40, OFD1, NKX2-5, ODAD2, DNAJB13, DNAH7

Exact source: HP:0001669
